H1-8 (Homo sapiens): relations recorded in curated interaction databases

H1-8 interacts with BRIX1 (BioGRID) [PMID 33961781]; C8orf33 (BioGRID) [PMID 33961781]; DDX31 (BioGRID) [PMID 33961781]; FTSJ3 (BioGRID) [PMID 33961781]; GLE1 (BioGRID) [PMID 33961781]; GTPBP4 (BioGRID) [PMID 33961781]; H1-1 (BioGRID) [PMID 33961781]; H1-2 (BioGRID) [PMID 33961781]; H1-6 (BioGRID) [PMID 33961781]; H2AC11 (BioGRID) [PMID 33961781]; H2AC13 (BioGRID) [PMID 33961781]; H2AC15 (BioGRID) [PMID 33961781]; H2AC16 (BioGRID) [PMID 33961781]; H2AC17 (BioGRID) [PMID 33961781]; H2BC5 (BioGRID) [PMID 33961781]; HP1BP3 (BioGRID) [PMID 33961781]; LLPH (BioGRID) [PMID 33961781]; NMNAT1 (BioGRID) [PMID 33961781]; NOP2 (BioGRID) [PMID 33961781]; PUM3 (BioGRID) [PMID 33961781]; RPF1 (BioGRID) [PMID 33961781]; RPL13A (BioGRID) [PMID 33961781]; RPL15 (BioGRID) [PMID 33961781]; RPL17 (BioGRID) [PMID 33961781]; RPL19 (BioGRID) [PMID 33961781].
H1-8 interacts with RPL22 (IntAct/BioGRID) [PMID 30021884]; RPL26L1 (BioGRID) [PMID 33961781]; RPL27 (BioGRID) [PMID 33961781]; RPL29 (BioGRID) [PMID 33961781]; RPL3 (BioGRID) [PMID 33961781]; RPL32 (BioGRID) [PMID 33961781]; RPL37A (BioGRID) [PMID 33961781]; RPL6 (BioGRID) [PMID 33961781]; RPL7A (BioGRID) [PMID 33961781]; RPL8 (BioGRID) [PMID 33961781]; RPS14 (BioGRID) [PMID 33961781]; RPS27A (BioGRID) [PMID 33961781]; RPS3 (BioGRID) [PMID 33961781]; RPS6 (BioGRID) [PMID 33961781]; RRP8 (BioGRID) [PMID 33961781]; RRS1 (BioGRID) [PMID 33961781]; RSL1D1 (BioGRID) [PMID 33961781]; STAU1 (BioGRID) [PMID 33961781]; SURF6 (BioGRID) [PMID 33961781]; ZNF22 (BioGRID) [PMID 33961781].